Organism: Homo sapiens
Source: DisGeNET, curated associations
Class: Disease or Syndrome

Associated genes (11):
- PEX1 (peroxisomal biogenesis factor 1): score 0.60; GENOMICS_ENGLAND, UNIPROT; 9 papers
- PEX6 (peroxisomal biogenesis factor 6): score 0.40; GENOMICS_ENGLAND; 0 papers
- PEX3 (peroxisomal biogenesis factor 3): score 0.40; GENOMICS_ENGLAND; 0 papers
- PEX10 (peroxisomal biogenesis factor 10): score 0.31; GENOMICS_ENGLAND; 0 papers
- PEX12 (peroxisomal biogenesis factor 12): score 0.30; GENOMICS_ENGLAND; 0 papers
- PEX14 (peroxisomal biogenesis factor 14): score 0.30; GENOMICS_ENGLAND; 0 papers
- PEX19 (peroxisomal biogenesis factor 19): score 0.30; GENOMICS_ENGLAND; 0 papers
- PEX2 (peroxisomal biogenesis factor 2): score 0.30; GENOMICS_ENGLAND; 0 papers
- PEX5 (peroxisomal biogenesis factor 5): score 0.30; GENOMICS_ENGLAND; 1 papers
- PEX16 (peroxisomal biogenesis factor 16): score 0.30; GENOMICS_ENGLAND; 0 papers
- PEX26 (peroxisomal biogenesis factor 26): score 0.30; GENOMICS_ENGLAND; 0 papers

Disease: PEROXISOME BIOGENESIS DISORDER 1A (ZELLWEGER)
UMLS: C4721541
